# COG5-CDG ORPHA:263487

Organism: Homo sapiens
Source: Enrichr library Orphanet Augmented 2021
Set type: genes associated with a disease
Resource: http://www.orphadata.org/

Genes (101):
- CHD9 (chromodomain helicase DNA binding protein 9)
- FRYL (FRY like transcription coactivator)
- RAB3GAP2 (RAB3 GTPase activating non-catalytic protein subunit 2)
- ZNF148 (zinc finger protein 148)
- NBAS (NBAS subunit of NRZ tethering complex)
- PIGN (phosphatidylinositol glycan anchor biosynthesis class N)
- CLOCK (clock circadian regulator)
- VPS54 (VPS54 subunit of GARP complex)
- PDS5A (PDS5 cohesin associated factor A)
- SPG11 (SPG11 vesicle trafficking associated, spatacsin)
- NIPBL (NIPBL cohesin loading factor)
- ASH1L (ASH1 like histone lysine methyltransferase)
- KDM5A (lysine demethylase 5A)
- CEP350 (centrosomal protein 350)
- CEP192 (centrosomal protein 192)
- CAPN7 (calpain 7)
- ZBTB41 (zinc finger and BTB domain containing 41)
- PHF3 (PHD finger protein 3)
- HELZ (helicase with zinc finger)
- STRN (striatin)
- TMF1 (TATA element modulatory factor 1)
- STAM2 (signal transducing adaptor molecule 2)
- ZNF451 (zinc finger protein 451)
- LMBRD2 (LMBR1 domain containing 2)
- PHF20L1 (PHD finger protein 20 like 1)
- LRBA (LPS responsive beige-like anchor protein)
- FBXL4 (F-box and leucine rich repeat protein 4)
- COG5 (component of oligomeric golgi complex 5)
- ACAP2 (ArfGAP with coiled-coil, ankyrin repeat and PH domains 2)
- VPS13D (vacuolar protein sorting 13 homolog D)
- HECTD1 (HECT domain E3 ubiquitin protein ligase 1)
- TRPM7 (transient receptor potential cation channel subfamily M member 7)
- PEX1 (peroxisomal biogenesis factor 1)
- SCAF11 (SR-related CTD associated factor 11)
- UFL1 (UFM1 specific ligase 1)
- PIBF1 (progesterone immunomodulatory binding factor 1)
- TTC21B (tetratricopeptide repeat domain 21B)
- KRIT1 (KRIT1 ankyrin repeat containing)
- PCM1 (pericentriolar material 1)
- GAPVD1 (GTPase activating protein and VPS9 domains 1)
- EEA1 (early endosome antigen 1)
- VIRMA (vir like m6A methyltransferase associated)
- RAB3GAP1 (RAB3 GTPase activating protein catalytic subunit 1)
- UBA6 (ubiquitin like modifier activating enzyme 6)
- BIRC6 (baculoviral IAP repeat containing 6)
- MON2 (MON2 regulator of endosome-to-Golgi trafficking)
- TAF2 (TATA-box binding protein associated factor 2)
- TASOR (transcription activation suppressor)
- EXOC4 (exocyst complex component 4)
- ATP7A (ATPase copper transporting alpha)
- RALGAPB (Ral GTPase activating protein non-catalytic subunit beta)
- TRIP12 (thyroid hormone receptor interactor 12)
- ANKIB1 (ankyrin repeat and IBR domain containing 1)
- TRAPPC8 (trafficking protein particle complex subunit 8)
- ARFGEF1 (ARF guanine nucleotide exchange factor 1)
- SNX14 (sorting nexin 14)
- ANKRD17 (ankyrin repeat domain 17)
- UBR3 (ubiquitin protein ligase E3 component n-recognin 3)
- SLMAP (sarcolemma associated protein)
- SPICE1 (spindle and centriole associated protein 1)
- TRAPPC11 (trafficking protein particle complex subunit 11)
- DMXL1 (Dmx like 1)
- CDC73 (cell division cycle 73)
- TRIP11 (thyroid hormone receptor interactor 11)
- VPS50 (VPS50 subunit of EARP/GARPII complex)
- SEC24B (SEC24 homolog B, COPII component)
- VPS13B (vacuolar protein sorting 13 homolog B)
- ZNF800 (zinc finger protein 800)
- ERBIN (erbb2 interacting protein)
- HEATR5B (HEAT repeat containing 5B)
- COG6 (component of oligomeric golgi complex 6)
- MKLN1 (muskelin 1)
- UBR5 (ubiquitin protein ligase E3 component n-recognin 5)
- AP3B1 (adaptor related protein complex 3 subunit beta 1)
- SMC5 (structural maintenance of chromosomes 5)
- SETX (senataxin)
- PPIP5K2 (diphosphoinositol pentakisphosphate kinase 2)
- AKAP9 (A-kinase anchoring protein 9)
- SNX13 (sorting nexin 13)
- ZNF644 (zinc finger protein 644)
- USP34 (ubiquitin specific peptidase 34)
- ERCC6L2 (ERCC excision repair 6 like 2)
- DPP8 (dipeptidyl peptidase 8)
- EDEM3 (ER degradation enhancing alpha-mannosidase like protein 3)
- MED13 (mediator complex subunit 13)
- POLK (DNA polymerase kappa)
- BLTP1 (bridge-like lipid transfer protein family member 1)
- ATP11B (ATPase phospholipid transporting 11B (putative))
- XRN1 (5'-3' exoribonuclease 1)
- UBR1 (ubiquitin protein ligase E3 component n-recognin 1)
- DENND4C (DENN domain containing 4C)
- VPS13C (vacuolar protein sorting 13 homolog C)
- RANBP2 (RAN binding protein 2)
- STAG1 (STAG1 cohesin complex component)
- LTN1 (listerin E3 ubiquitin protein ligase 1)
- SKIC3 (SKI3 subunit of superkiller complex)
- ARFGEF2 (ARF guanine nucleotide exchange factor 2)
- WASHC4 (WASH complex subunit 4)
- ASCC3 (activating signal cointegrator 1 complex subunit 3)
- AQR (aquarius intron-binding spliceosomal factor)
- IBTK (inhibitor of Bruton tyrosine kinase)
